# BANCR (BRAF-activated non-protein coding RNA)

Organism: Homo sapiens
Source: LncTarD

Positively regulated targets (11):
- MMP1 (matrix metallopeptidase 1): Endometrial cancer, cell proliferation(+);cell invasion(+); PMID 27898420
- MAPK3 (mitogen-activated protein kinase 3): Melanoma, cell proliferation(+);MAPK signaling pathway(-); PMID 24967732
- MMP2 (matrix metallopeptidase 2): Endometrial cancer, cell proliferation(+);cell invasion(+); PMID 27898420
- CDKN1A (cyclin dependent kinase inhibitor 1A): Colorectal cancer, post-transcriptional level, cell proliferation(-); PMID 25928067
- BAX (BCL2 associated X, apoptosis regulator): Polycystic ovary syndrome, apoptosis process(+); PMID 30592281
- NOTCH2 (notch receptor 2): Melanoma, ceRNA(miR-204), cell growth(+);cell invasion(+); PMID 29075789
- MAPK1 (mitogen-activated protein kinase 1): Melanoma, cell proliferation(+);MAPK signaling pathway(-); PMID 24967732
- IGF1R (insulin like growth factor 1 receptor): Esophagus squamous cell carcinoma, ceRNA(miR-338-3p), cell proliferation(+);cell invasion(+);cell migration(+);epithelial to mesenchymal transition(+);IGF1R/RAF/MEK/ERK signaling pathway(+); PMID 32945416
- NFKB1 (nuclear factor kappa B subunit 1): Gastric cancer, cell growth(+);apoptosis process(-); PMID 26248136
- TP53 (tumor protein p53): Polycystic ovary syndrome, apoptosis process(+); PMID 30592281
- CCND1 (cyclin D1): Papillary thyroid carcinoma, cell proliferation(+); PMID 26323637

Negatively regulated targets (9):
- CDH1 (cadherin 1): Non-small cell lung cancer, epithelial to mesenchymal transition(+); PMID 24655544
- CDH2 (cadherin 2): Non-small cell lung cancer, epithelial to mesenchymal transition(+); PMID 24655544
- MAP1LC3A (microtubule associated protein 1 light chain 3 alpha): Thyroid cancer, cell autophagy(-);apoptosis process(-); PMID 30124210
- MAP1LC3B (microtubule associated protein 1 light chain 3 beta): Thyroid cancer, cell autophagy(-);apoptosis process(-); PMID 30124210
- MAPK14 (mitogen-activated protein kinase 14): Lung cancer, cell proliferation(+);cell migration(+); PMID 25661343
- miR-195-5p: Pancreatic cancer, sponge, cell proliferation(+);cell migration(+);cell invasion(+);WNT/beta-catenin signaling pathway(+); PMID 31769353
- miR<U+2011>34c: Atherosclerosis, DNA methylation, cell proliferation(+); PMID 33151462
- TSHR (thyroid stimulating hormone receptor): Papillary thyroid carcinoma, histone modification, cell proliferation(+); PMID 26323637
- VIM (vimentin): Non-small cell lung cancer, epithelial to mesenchymal transition(+); PMID 24655544

Targets reported both ways (1):
- MAPK8 (mitogen-activated protein kinase 8): Lung cancer, cell proliferation(+);cell migration(+); Melanoma, cell proliferation(+);MAPK signaling pathway(-); PMID 25661343, 24967732

Targets, other relation (1):
- EZH2 (enhancer of zeste 2 polycomb repressive complex 2 subunit): Papillary thyroid carcinoma, interact with protein, cell proliferation(+); PMID 26323637
